Relations of Homo sapiens SCRT2 in curated interaction databases, through Pathway Commons

SCRT2 interacts with EEF1A2 (BioGRID) [PMID 33961781]; FZR1 (BioGRID) [PMID 33306668]; HIBCH (BioGRID) [PMID 33961781]; MAP2K5 (BioGRID) [PMID 36736316]; RECQL (BioGRID) [PMID 33961781]; S100A13 (BioGRID) [PMID 33961781]; SBDS (BioGRID) [PMID 33961781]; SLFN11 (BioGRID) [PMID 33536335].